Relations of Homo sapiens PTS in curated interaction databases, through Pathway Commons

PTS interacts with AGO4 (IntAct/BioGRID) [PMID 19167051]; AHCYL1 (BioGRID) [PMID 26344197]; AP2M1 (IntAct/BioGRID) [PMID 32296183]; ARHGEF1 (IntAct/BioGRID) [PMID 32203420]; ASB1 (BioGRID) [PMID 24337577]; ASB5 (BioGRID) [PMID 24337577]; C1QC (IntAct) [PMID 31515488]; CDK16 (IntAct) [PMID 22184064]; CIC (BioGRID) [PMID 29844126]; COIL (IntAct/BioGRID) [PMID 25416956]; DCAF15 (BioGRID) [PMID 31452512]; DDIT4L (IntAct/BioGRID) [PMID 32296183]; ESR1 (BioGRID) [PMID 33731348]; FNDC5 (HPRD) [PMID 11591653]; FNDC8 (BioGRID) [PMID 33961781]; FXR2 (IntAct/BioGRID) [PMID 19060904, 31515488]; GTF2H2C (IntAct/BioGRID) [PMID 26186194, 28514442, 33961781]; GTF2H2C_2 (IntAct/BioGRID) [PMID 26186194, 28514442, 33961781]; IKBKG (BioGRID) [PMID 33961781]; LATS1 (BioGRID) [PMID 35941108]; LCK (IntAct/BioGRID) [PMID 31980649]; LNX1 (IntAct/BioGRID) [PMID 25416956]; MAPK7 (IntAct/BioGRID) [PMID 31980649]; MAPT (IntAct) [PMID 35063084]; MAX (BIND) [PMID 12808131].
PTS interacts with NFX1 (BioGRID) [PMID 31059266]; NIT1 (BioGRID) [PMID 26344197]; NTAQ1 (IntAct/BioGRID) [PMID 19060904, 31515488]; PAGE4 (BioGRID) [PMID 32698014]; PBRM1 (HPRD) [PMID 11591653]; PRKG2 (HPRD) [PMID 10531334]; SAR1B (BioGRID) [PMID 33961781]; SDCBP (IntAct/BioGRID) [PMID 25416956, 31515488]; SMCHD1 (BioGRID) [PMID 35831314]; SMURF1 (BioGRID) [PMID 23184937]; SOCS1 (BioGRID) [PMID 29991678]; SYP (IntAct/BioGRID) [PMID 28514442, 33961781]; TAF1 (BIND) [PMID 12808131]; TAFA4 (IntAct/BioGRID) [PMID 28514442, 33961781]; TERF2 (BioGRID) [PMID 33961781]; TEX29 (IntAct/BioGRID) [PMID 26186194, 28514442, 33961781]; THAP10 (IntAct/BioGRID) [PMID 25416956]; UBE2M (BioGRID) [PMID 28581483]; UFL1 (BioGRID) [PMID 32807901]; VIRMA (BioGRID) [PMID 29507755]; WAPL (BioGRID) [PMID 33961781]; ZFP1 (BioGRID) [PMID 33961781]; ZMYM6 (BioGRID) [PMID 33961781]; ZRANB1 (BioGRID) [PMID 35944360].